# decreased spinal cord ventral horn cell number

Organism: Mus musculus
Source: Mouse Genome Informatics, Mammalian Phenotype annotations of single-gene genotypes

fewer than the expected number of cells in the ventral grey column of the spinal cord

Genes whose perturbation gives this phenotype (2):
- Dync1h1 (dynein cytoplasmic 1 heavy chain 1): Dync1h1<Cra1>/Dync1h1<Cra1> PMID:12730604; Dync1h1<Loa>/Dync1h1<Loa> PMID:12730604
- Morc2a (microrchidia 2A): Morc2a<em1Snupy>/Morc2a<+> PMID:34695197

Identifier: MP:0005113
Synonyms: decreased anterior column cell number; decreased anterior horn cell number; decreased number of anterior horn cells; decreased spinal cord anterior horn cell number; reduced anterior horn cell number
Parent terms: is a abnormal spinal cord ventral horn morphology
